# Kupffer cell, liver

Organism: Homo sapiens
Source: Human Reference Atlas ASCT+B tables
Organ: liver
References: https://doi.org/10.1016/j.jhep.2010.04.037

Gene markers (2):
C-type lectin domain family 4 member F, CD68

Protein markers (1):
CD68

Located in: hepatic sinusoid
